Organism: Mus musculus
Source: Enrichr library Allen Brain Atlas
Set type: genes expressed above or below the brain average in a brain structure
Resource: http://www.brain-map.org/

Up-regulated or higher (301):
Hmbs, Riox2, P4ha3, Pax8, Cldn17, Rbks, Cish, Emd, Dab2ip, Fam120c, Bmp8a, Drd1, Prpf39, Kremen1, Irx6, Sdk1, Tbcd, Ndst1, Aph1b, Astl, Ppp6c, Hoxc6, Ppp1r15b, Cpsf3, Etnk2,
Lrrn4cl, Ercc8, Dct, Thoc3, Rcan1, Zswim6, Sema4b, Maco1, Chst11, Rftn1, Mpdu1, Serpina9, Mbd2, Samd4b, Exosc2, Vps72, Yju2, Pitx3, Slc27a3, Zc3h12a, Esrp1, Iho1, Arhgef18, Pik3ap1, Rabif,
Runx3, C12ORF71, Fam120a, Aco1, Spg11, Ccr10, Pik3r5, Zmynd15, Pex12, Cox6b2, Rhoj, Ccdc54, Myof, Rxfp1, Cav2, Cnr2, Mast3, Zbed3, Slc35a5, Fpgt, B4galt6, Cd300ld, Rasgrp2, Ttc28, Adora2b,
Prokr1, Hnf1a, Fras1, B3gnt2, Bace1, Rasd2, Tyw2, Rnf151, Nanos2, Plaur, Eef1e1, Lpcat3, Adam10, Tslp, ZNF3, Zfp281, Gas2l3, Egfl8, Sox12, Tnni3, Ptpru, Hddc3, Kcnv2, Ocrl, Islr2,
Ssh1, KIAA0101, C10ORF90, Lmo7, Adora2a, Ca3, Trpv2, Galnt5, Smad4, Tlx2, Hint2, Phpt1, St3gal1, Taf6, Oprk1, Tfdp1, Zbtb10, Tapbp, Pde11a, Hoxc11, Sh3gl3, Armc8, Sh3bp1, Ash1l, ZNF395,
Ptgr2, Ttll9, Tacr1, MORC2, Megf8, Bmp4, Ndst2, Sfrp4, Brd7, Ecd, Scn11a, Rnf138, Ythdc1, Ankra2, Trpm1, Rhbdl2, Gcnt2, Galnt2, Podnl1, Prss22, Cyld, Tmod4, Cdc14b, Ebna1bp2, Trp53inp1,
Slc44a2, Or11h6, Ilf2, Rom1, Atoh8, Fstl3, Foxn4, Ankrd60, Usp10, E2f4, Gimap8, Rps6ka5, Tmem11, Alkbh8, Fdft1, Lrriq1, Plekha3, Polr2f, Txndc15, Fli1, Acvr1c, Cwc22, Tmem247, Dut, Entpd1,
Mmadhc, Dus4l, Lgals12, Gmpr2, Cnnm3, Eml1, Clic5, Gpr155, Leng9, Prkci, Disc1, Mcm7, PIH1D3, Ambra1, Asah1, Trpc5, Itga2b, Npepl1, Pdgfa, Pde7b, Irf2bp1, Col23a1, Ankrd16, Uimc1, Insig2,
Syt12, Cpa5, Birc2, Slc30a7, Polr2k, Nr1i3, Utp4, Gnb4, Pkdrej, Tmem9, Cflar, Kdm4d, Ntrk3, Sh3rf2, Kctd10, Lsm14b, Gng2, Pard3, Selplg, Nudt14, Lrfn2, Adh5, Pax4, Btla, Slc16a5,
Nagk, Ankrd2, Lima1, Adcy6, Mindy1, Ccn2, Stom, Crybb1, Brpf3, Cnot1, Cacna1b, C10ORF54, Lxn, Ift56, Riok3, Tmc2, Mrps6, Plk4, Slc22a15, Cwh43, Cxcr1, Erap1, Eme1, Zfp830, Patz1,
KIAA1462, Zfp410, Tent5a, E2f7, Lag3, Clspn, Pnrc1, Pde6d, Slc5a1, C4ORF50, Vps4a, Dgka, Rnase6, Evx1, Espl1, Igsf21, Ager, Rai14, Akirin1, Dnttip2, Amz1, P2rx1, C4ORF33, Prss12, Aldh1b1,
Ube2q1, Slc17a4, Tpd52, C5ORF52, Elk3, Cdk15, Hoxd4, Slc30a4, Samd15, Pyy, Gnao1, Fancg, Luzp2, Casp3, Rab43, Lrp3, Wrap53, E2f3, Aff3, Fbf1, Xkr7, Tmub2, Ostm1, Hs3st2, Chchd4,
Cdc34

Down-regulated or lower (300):
Acrv1, Adcyap1, Ahcy, Ahr, Aicda, Aldh18a1, Aldh1a2, Aldh1l1, Aldh9a1, Amacr, Ampd3, Ano1, Anxa1, Ap2a1, Arhgap12, Asb1, Asb10, Asf1a, Bend3, Brdt, C11ORF70, C11ORF74, C11ORF94, C16ORF62, C19ORF47,
C1qb, C20ORF141, C5ORF46, C5ORF63, C6ORF211, C8g, Cabyr, Camp, Capn9, Caprin2, Cbln4, Ccdc18, Cd5l, Cenpn, Cldn12, Cldnd2, Cma1, Cmklr2, Cmpk2, Col13a1, Cryba2, Crygd, Ctif, Ctrl, Cyb5rl,
CYP2C9, CYP4F8, Cyp51, Ddx3x, Dennd1b, Dennd4b, Dera, Dmbt1, Dnai7, Dock7, Dok7, Dpt, Eaf2, Ears2, Edn2, Efemp2, Eif4a3, Enpp3, Esco2, FAM127A, Fan1, Fbxl12, Fbxo17, Fbxo28, Fbxo33,
Fbxo36, Fchsd1, Fchsd2, Fgd4, Fgf14, Fibp, Fkbp9, Ftcd, Fuz, Gemin7, Gjb5, Gjb6, Glb1l3, Glrx, Gnrhr, Golph3l, Gpat3, Gpc6, Grhl2, Grhpr, Grk2, Gtpbp10, Gulp1, Hal, Hapln2,
Hat1, Hcn4, Hemgn, Hemk1, Hmga1, Hormad1, Hspg2, Hus1, Hvcn1, Hycc2, Idh2, Igf2bp1, Il17rc, Il1r2, Il27ra, Il31ra, Ints4, Irf7, Itga2, Itgb1, Kcnh2, Kcnh8, Kcnj16, Kdm2b, KIAA0040,
KIAA1217, KIAA2018, Kndc1, Lamtor3, Lat, Lgals2, Lgals3bp, Lgsn, LOC100129924, LOC102723903, Lpo, Lrat, Lsamp, Lztfl1, Mageb18, Map3k8, Mapk12, Marchf8, Mcm8, Mgmt, Mmp3, Mmp7, Mogat1, Mrpl32, Mrps11,
Ms4a7, Msi1, Mthfd1, Mthfd1l, Mthfs, Mtm1, Mtss1, Muc6, Myh13, Myo1h, Naga, Nags, Napepld, NAT6, Ndor1, Ndufc1, Nemp1, Neu2, Nipal1, Nlrp3, Noxo1, Npr1, Nt5c3, Ntn4, Nubpl,
Nudcd2, Nudt4, Odf4, Or10v1, Or13d1, Or1m1, Or51e1, Or52l1, Orai1, Orc1, P2ry1, Pakap, Palb2, Pals1, Pank2, Paqr6, Pard6g, Pcbd1, Pcca, Pcsk4, Pdlim4, Peli3, Pglyrp1, Pigg, Pign,
Pip4p2, Pla2g2d, Pla2g4a, Plaa, Plaat1, Plcb2, Plcxd3, Plekhn1, Ppp4c, Prkra, Ptar1, Pgf, Pth, Rab33b, Rab3il1, Rad51ap1, Rara, REG1B, Ripk2, Rpn2, Sall4, Samd11, Scfd1, Sclt1, Scn7a,
Sdhaf3, Sdsl, Serp1, Sfr1, Sgcg, Sh2d4a, Six6, Slc12a8, Slc17a2, Slc28a2, Slc2a4, Slc35e1, Slc39a13, Slc44a3, Rft1, Slc5a12, Slc5a8, Slc9a8, Smc5, Smoc1, Smpd2, Smtn, Sntb1, Snupn, Spast,
Spsb2, Srebf1, Stat3, Sult6b1, Tagln2, Tars1, Tbc1d25, Tbx2, Tcaf2, Tcf7l1, Tead1, Them5, Tlcd4, Tmco1, Tmem106c, Tmem114, Tmem185b, Tmem236, Tmem41a, Tmem52, Tmx1, Tmx3, Tob2, TP63, Trim31,
Trim42, Trim9, Trmt11, Trmu, Tspan12, Tspan8, Ttf2, Ugt2a3, Ugt3a1, Utf1, Vsig10, Vwde, Wdfy4, Wdr31, Wnt6, Wnt8b, Xaf1, Ypel4, Zbtb49, Zfp182, Zfp423, Zfp426, Zfp560, ZNF726, ZNF778

Gene list: Agranular insular area, posterior part, layer 6a
